Organism: Homo sapiens
Source: Harmonizome dataset CTD Gene-Chemical Interactions
Set type: chemical
Association: gene-chemical associations by manual literature curation
Measurement: association by literature curation

Genes (16):
- CACNA1G (calcium voltage-gated channel subunit alpha1 G)
- CASP3 (caspase 3)
- CASR (calcium sensing receptor)
- CAT (catalase)
- CHRM1 (cholinergic receptor muscarinic 1)
- DRD1 (dopamine receptor D1)
- DRD2 (dopamine receptor D2)
- GNAQ (G protein subunit alpha q)
- IFT88 (intraflagellar transport 88)
- S100A6 (S100 calcium binding protein A6)
- TRPA1 (transient receptor potential cation channel subfamily A member 1)
- TRPC3 (transient receptor potential cation channel subfamily C member 3)
- TRPC5 (transient receptor potential cation channel subfamily C member 5)
- TRPC6 (transient receptor potential cation channel subfamily C member 6)
- TRPM6 (transient receptor potential cation channel subfamily M member 6)
- TRPV4 (transient receptor potential cation channel subfamily V member 4)

Gene set: Gadolinium
A lanthanoid atom that has formula Gd. (Chemical Entities of Biological Interest Ontology, CHEBI_33375)
Link: http://ctdbase.org/detail.go?type=chem&acc=D005682
